negative regulation of supramolecular fiber organization (GO:1902904)
Danio rerio, FishEnrichr library GO Biological Process 2018

Set type: genes annotated to a Gene Ontology biological process

Genes (12):
- apc2 (APC regulator of WNT signaling pathway 2)
- camsap1a (calmodulin regulated spectrin associated protein 1a)
- camsap1b (calmodulin regulated spectrin associated protein 1b)
- camsap2a (calmodulin regulated spectrin associated protein family member 2a)
- camsap2b (calmodulin regulated spectrin associated protein family member 2b)
- camsap3 (calmodulin regulated spectrin associated protein family member 3)
- inpp5jb (inositol polyphosphate-5-phosphatase Jb)
- kank1a (KN motif and ankyrin repeat domains 1a)
- kank1b (KN motif and ankyrin repeat domains 1b)
- kank2 (KN motif and ankyrin repeat domains 2)
- kank3 (KN motif and ankyrin repeat domains 3)
- kank4 (KN motif and ankyrin repeat domains 4)
